# eye (part 1 of 6)

Organism: Danio rerio
Source: ZFIN single-gene phenotypes, by affected structure or process
Aspect: zebrafish anatomy
Further genes annotated only to more specific terms: 589

Cavitated compound organ that consists of the neural retina, lens, cornea and iris and is the sensory apparatus of the visual system.

Genes whose perturbation gives this phenotype (1494):
- aars1 (alanyl-tRNA synthetase 1): (decreased size) TL + MO2-aars1 ZDB-PUB-180821-6
- abcc6a: (Gla protein decreased amount) abcc6a<zf3475/zf3475> (AB) ZDB-PUB-210103-1; (vitamin K decreased amount) abcc6a<zf3475/zf3475> (AB) ZDB-PUB-210103-1
- abcc9: (decreased distance eye) abcc9<hu11838/hu11838> ZDB-PUB-191003-4; (increased distance eye) abcc9<hu11838/hu11838> (TL) ZDB-PUB-240115-3; (decreased diameter) abcc9<hu11838/hu11838> (TL) ZDB-PUB-240115-3
- abce1: (decreased size) abce1<hi2453Tg> ZDB-PUB-060503-2; (decreased size) abce1<hi2453Tg/hi2453Tg> ZDB-PUB-040708-1
- abhd11: (decreased size) abhd11<hi3305Tg/hi3305Tg> ZDB-PUB-040708-1; (decreased size) abhd11<hi3305Tg> ZDB-PUB-060503-2
- abhd12: (decreased size) WT + MO3-abhd12 ZDB-PUB-161129-6; (decreased size) WT + MO2-abhd12 ZDB-PUB-161129-6
- actl6a: (decreased size) actl6a<hi1072Tg/hi1072Tg> ZDB-PUB-040708-1; (decreased size) actl6a<hi1072Tg> ZDB-PUB-060503-2
- actn2b: (lacks all parts of type retinal photoreceptor layer) AB + MO2-actn2b ZDB-PUB-120125-17; (decreased size) AB + MO2-actn2b ZDB-PUB-120125-17
- acvr2aa: (swollen) WT + MO1-acvr2aa ZDB-PUB-050701-3; (mislocalised laterally) WT + MO1-acvr2aa ZDB-PUB-050701-3
- acvr2ba: (swollen) WT + MO1-acvr2ba ZDB-PUB-050701-3; (mislocalised laterally) WT + MO1-acvr2ba ZDB-PUB-050701-3
- adamts16: (decreased area) AB + MO1-adamts16 ZDB-PUB-180407-9; (decreased area) AB + MO2-adamts16 ZDB-PUB-180407-9; (decreased size) AB + MO2-adamts16 ZDB-PUB-180407-9; 1 more
- adamts18: (morphology) AB + MO1-adamts18 ZDB-PUB-191114-1
- adamts9: (shape) adamts9<stl756/stl756> ZDB-PUB-201209-13; (shape) adamts9<stl336/stl336> ZDB-PUB-201209-13; (shape) adamts9<stl316/+>; adamts9<stl756/+> ZDB-PUB-201209-13; 1 more
- adarb1a: (apoptotic process increased process quality) WT + MO1-adarb1a ZDB-PUB-140514-8; (apoptotic process increased process quality) WT + MO2-adarb1a ZDB-PUB-140514-8
- adcy1a (adenylate cyclase 1a): (decreased size) WT + MO1-adcy1a ZDB-PUB-140404-14
- adcy1b: (decreased size) WT + MO1-adcy1b ZDB-PUB-140404-14
- adcyap1a: (decreased size) WT + MO1-adcyap1a + MO2-adcyap1a ZDB-PUB-060816-2
- adcyap1b (adenylate cyclase activating polypeptide 1b): (decreased size) WT + MO1-adcyap1b + MO2-adcyap1b ZDB-PUB-060816-2
- adnpa: (decreased size) WT + MO1-adnpa ZDB-PUB-121019-39
- adnpb (activity dependent neuroprotector homeobox b): (decreased size) WT + MO1-adnpb ZDB-PUB-121019-39
- adora2ab: (decreased size) WT + MO1-adora2ab ZDB-PUB-180113-17
- adss2l: (decreased size) adssl<hi1433Tg> ZDB-PUB-060503-2; (decreased size) AB + MO1-adssl ZDB-PUB-090706-19; (decreased size) adssl<hi1433Tg/hi1433Tg> ZDB-PUB-040708-1; 2 more
- afap1l2: (ventral region increased amount) AB + MO2-afap1l2 ZDB-PUB-181207-29; (ventral region increased distribution) AB + MO2-afap1l2 ZDB-PUB-181207-29
- aff3: (decreased distance eye) AB + CRISPR1-aff3 + CRISPR2-aff3 ZDB-PUB-240530-11; (decreased pigmentation) AB + CRISPR1-aff3 + CRISPR2-aff3 ZDB-PUB-240530-11
- agbl5: (decreased size) AB + MO1-agbl5 ZDB-PUB-130918-12
- agrn: (decreased size) AB + MO2-agrn ZDB-PUB-110214-29; (decreased diameter) AB + MO2-agrn ZDB-PUB-110214-29; (decreased size) WT + MO1-agrn ZDB-PUB-061205-2; 4 more
- agtpbp1: (decreased size) AB + MO1-agtpbp1 ZDB-PUB-130918-12; (apoptotic process increased process quality) WT + MO2-agtpbp1 ZDB-PUB-140513-128
- ahctf1: (decreased size) ahctf1<ti262c/ti262c> ZDB-PUB-090406-2; (decreased size) ahctf1<ti262c/ti262c> ZDB-PUB-970210-16; (decreased size) ahctf1<ti262c/ti262c> ZDB-PUB-081105-5; 1 more
- ahi1: (decreased size) AB + MO1-ahi1 ZDB-PUB-190406-12; (malformed) WT + MO1-ahi1 ZDB-PUB-111013-17; (decreased size) AB + CRISPR1-ahi1 ZDB-PUB-190406-12
- aipl2: (increased amount) aipl2<s341/s341> ZDB-PUB-200131-6; (quality) aipl2<s341> ZDB-PUB-060503-2
- airim: (decreased size) airim<hi572Tg> ZDB-PUB-060503-2; (decreased size) airim<hi572Tg/hi572Tg> ZDB-PUB-040708-1; (decreased size) airim<hi2677dTg> ZDB-PUB-060503-2
- alcama: (decreased diameter) WT + MO1-alcama + MO1-tp53 ZDB-PUB-090106-20; (decreased size) WT + MO1-alcama + MO1-tp53 ZDB-PUB-090106-20; (decreased size) WT + MO1-alcama ZDB-PUB-090106-20; 3 more
- aldh1a2: (decreased size) ba2Tg + MO8-aldh1a2 ZDB-PUB-170214-1; (morphology) ba2Tg + MO8-aldh1a2 ZDB-PUB-170214-1; (cell apoptotic) WT + MO8-aldh1a2 ZDB-PUB-170214-1; 1 more
- aldh1a3: (decreased size) AB + MO1-aldh1a3 ZDB-PUB-151019-17; (decreased amount) AB + MO1-aldh1a3 ZDB-PUB-170512-2
- aldh1l1: (decreased size) WT + MO2-aldh1l1 ZDB-PUB-140513-121
- aldh7a1: (morphology) AB/TL + MO2-aldh7a1 ZDB-PUB-140710-9; (perforate) AB/TL + MO2-aldh7a1 + MO3-aldh7a1 ZDB-PUB-140710-9; (decreased size) AB/TL + MO2-aldh7a1 ZDB-PUB-140710-9; 1 more
- alg13: (decreased size) AB + MO1-alg13 ZDB-PUB-100105-30
- alox12: (decreased diameter) AB + MO1-alox12 ZDB-PUB-111207-10; (decreased size) AB + MO1-alox12 ZDB-PUB-111207-10; (decreased diameter) AB + MO2-alox12 ZDB-PUB-111207-10; 1 more
- alx1: (morphology) alx1<uw2016/uw2016> ZDB-PUB-220211-5; (nucleate erythrocyte increased distribution) alx1<uw2016/uw2016> ZDB-PUB-220211-5; (absent) alx1<uw2016/uw2016> ZDB-PUB-220211-5; 2 more
- ambp: (decreased size) WT + MO1-ambp ZDB-PUB-070122-38
- ambra1a: (decreased size) WT + MO1-ambra1a ZDB-PUB-130201-15; (decreased size) WT + MO2-ambra1a ZDB-PUB-130201-15; (decreased size) WT + MO1-ambra1a + MO4-tp53 ZDB-PUB-130201-15
- ambra1b: (decreased size) WT + MO2-ambra1b ZDB-PUB-130201-15; (decreased size) WT + MO1-ambra1b ZDB-PUB-130201-15; (decreased size) WT + MO1-ambra1b + MO4-tp53 ZDB-PUB-130201-15
- amer1: (decreased size) WT + MO1-amer1 ZDB-PUB-070523-22; (decreased size) WT + MO2-amer1 ZDB-PUB-070523-22
- anh: (quality) anh<m767> (AB) ZDB-PUB-060503-2; (quality) anh<m403> (AB) ZDB-PUB-060503-2; (quality) anh<m149> (AB) ZDB-PUB-060503-2
- ank3a: (decreased diameter) AB + MO2-ank3a ZDB-PUB-220118-7
- ankrd33ab: (decreased size) AB + MO1-ankrd33ab ZDB-PUB-200115-9
- anln: (edematous) WT + CRISPR1-anln ZDB-PUB-180714-1; (edematous) WT + MO4-anln ZDB-PUB-180714-1
- ano6: (decreased size) zf565Tg + MO1-ano6 ZDB-PUB-141112-7
- aoi: (decreased size) aoi<tr222d/tr222d> ZDB-PUB-970210-19; (decreased size) aoi<tr222d/tr222d> ZDB-PUB-060503-2
- apc: (decreased size) WT + MO2-apc ZDB-PUB-090429-13; (decreased size) apc<zf134/zf134> + MO2-apc ZDB-PUB-090429-13; (decreased size) apc<hu745/hu745> ZDB-PUB-031014-8; 2 more
- apex1: (decreased size) WT + MO1-apex1 + MO2-apex1 + MO3-apex1 ZDB-PUB-060921-7; (decreased size) WT + MO4-apex1 ZDB-PUB-190427-6
- appb (amyloid beta precursor protein b): (increased amount) appb<zf3355/zf3355> (AB) ZDB-PUB-200625-3
- arc: (quality) arc<a3> (AB) ZDB-PUB-060503-2; (decreased size) arc<a3> (AB) ZDB-PUB-970812-14
- arf1: (decreased size) WT + MO2-arf1 ZDB-PUB-090330-11
- arhgdia: (edematous) AB + MO1-arhgdia + MO4-tp53 ZDB-PUB-130805-4
- arl6ip1: (morphology) AB + MO1-arl6ip1 ZDB-PUB-120326-14; (decreased size) AB + MO2-arl6ip1 ZDB-PUB-090105-14; (decreased size) AB + MO1-arl6ip1 ZDB-PUB-090105-14; 1 more
- arnt2: (decreased size) arnt2<hi2639cTg> ZDB-PUB-060503-2; (decreased size) arnt2<hi1715Tg> ZDB-PUB-060503-2
- aspm (assembly factor for spindle microtubules): (decreased size) WT + MO1-aspm ZDB-PUB-110609-13
- atat1: (decreased size) WT + MO1-atat1 ZDB-PUB-100929-8
- atg4da: (decreased size) AB + MO1-atg4da ZDB-PUB-150416-2
- atg5: (decreased size) TU + MO1-atg5 ZDB-PUB-111122-13; (hypoplastic) TU + MO1-atg5 ZDB-PUB-111122-13; (decreased size) AB + MO4-atg5 ZDB-PUB-140321-6; 2 more
- atg7: (decreased size) AB + MO1-atg7 ZDB-PUB-140321-6; (decreased width) atg7<sa14768/sa14768> (AB) ZDB-PUB-240322-2
- atm: (neoplastic) atm<zf3863/zf3863> (TU) ZDB-PUB-220226-4
- atoh7: (increased amount) atoh7<th241/th241> (AB) ZDB-PUB-200719-6; (quality) atoh7<th241/th241> ZDB-PUB-060503-2; (morphology) atoh7<th241/th241> ZDB-PUB-970210-32; 2 more
- atoh8: (decreased size) AB + MO2-atoh8 + MO5-tp53 ZDB-PUB-100614-28; (decreased size) AB + MO1-atoh8 + MO5-tp53 ZDB-PUB-100614-28
- atp13a2: (decreased size) atp13a2<sa18624/sa18624> + MO1-atp13a2 ZDB-PUB-201002-106; (decreased size) atp13a2<sa14250/sa14250> + MO1-atp13a2 ZDB-PUB-201002-106
- atp1a1a.1: (quality) atp1a1a.1<mw15b/mw15b> ZDB-PUB-060503-2; (decreased size) atp1a1a.1<m883/m883> ZDB-PUB-060503-2; (decreased size) atp1a1a.1<hi3475Tg> ZDB-PUB-060503-2; 1 more
- atp5po: (decreased size) atp5po<hi3619Tg> ZDB-PUB-060503-2; (decreased size) atp5po<hi3619Tg/hi3619Tg> ZDB-PUB-040708-1
- atp6ap1b: (decreased size) atp6ap1b<hi112Tg> ZDB-PUB-060503-2; (decreased size) atp6ap1b<hi112Tg/hi112Tg> ZDB-PUB-081008-15; (decreased size) atp6ap1b<hi112Tg/hi112Tg> ZDB-PUB-040708-1
- atp6ap2: (decreased size) atp6ap2<hi3681Tg/hi3681Tg> ZDB-PUB-040708-1; (decreased size) atp6ap2<hi3681Tg> ZDB-PUB-060503-2; (decreased size) atp6ap2<p250/p250> (AB/TU) ZDB-PUB-120404-16
- atp6v0b: (discolored) AB + MO1-atp6v0b ZDB-PUB-080519-2
- atp6v0ca (ATPase H+ transporting V0 subunit ca): (color) atp6v0ca<hi1207Tg/hi1207Tg> ZDB-PUB-020521-9; (decreased size) atp6v0ca<hi1207Tg/hi1207Tg> ZDB-PUB-040708-1; (decreased size) atp6v0ca<hi1207Tg/hi1207Tg> ZDB-PUB-081008-15; 1 more
- atp6v0d1: (decreased size) atp6v0d1<hi2188bTg/hi2188bTg> ZDB-PUB-081008-15
- atp6v0e1: (increased amount) atp6v0e1<ucd6/ucd6> ZDB-PUB-201002-189; (decreased amount) atp6v0e1<ucd6/ucd6> ZDB-PUB-201002-189
- atp6v1e1b: (decreased size) atp6v1e1b<hi577aTg/hi577aTg> ZDB-PUB-081008-15; (decreased size) atp6v1e1b<hi577aTg/hi577aTg> ZDB-PUB-040708-1
- atp6v1f: (decreased size) atp6v1f<hi1988Tg> ZDB-PUB-060503-2; (decreased pigmentation) atp6v1f<hi1988Tg/hi1988Tg> ZDB-PUB-040708-1; (decreased size) atp6v1f<hi1988Tg/hi1988Tg> ZDB-PUB-040708-1; 1 more
- atp6v1h: (decreased size) atp6v1h<hi923Tg/hi923Tg> ZDB-PUB-040708-1; (decreased size) atp6v1h<hi923Tg/hi923Tg> ZDB-PUB-081008-15; (color) atp6v1h<hi923Tg/hi923Tg> ZDB-PUB-020521-9; 1 more
- atr: (decreased size) WT + MO2-atr ZDB-PUB-160226-15; (decreased size) WT + MO1-atr ZDB-PUB-160226-15
- atxn3: (decreased size) WT + MO2-atxn3 ZDB-PUB-201120-94; (decreased diameter) WT + MO2-atxn3 ZDB-PUB-201120-94
- atxn7: (decreased diameter) AB + MO1-atxn7 ZDB-PUB-181118-11
- aurka: (decreased size) WT + MO1-aurka ZDB-PUB-130204-4
- aus: (quality) aus<t294> ZDB-PUB-060503-2
- auts2a: (decreased size) WT + MO1-auts2a ZDB-PUB-130201-20; (decreased size) WT + MO2-auts2a ZDB-PUB-130201-20
- awa: (decreased size) awa<tm17/tm17> ZDB-PUB-970210-19
- axin1: (aplastic) axin1<tm13/tm13> ZDB-PUB-970616-3; (aplastic) axin1<tm213/tm213> ZDB-PUB-080327-8; (aplastic) axin1<tm213/tm213> ZDB-PUB-130911-9; 9 more
- banp: (decreased size) banp<rw337/rw337> ZDB-PUB-220810-2
- bas: (decreased size) bas<nt1> ZDB-PUB-060503-2
- bbs1: (detection of light stimulus involved in visual perception decreased process quality) bbs1<ka742/ka742> (AB) ZDB-PUB-220315-8; (decreased amount) bbs1<ka742/ka742> (AB) ZDB-PUB-220315-8; (decreased size) WT + MO1-bbs1 ZDB-PUB-131107-5; 1 more
- bbs10: (decreased size) WT + MO1-bbs10 ZDB-PUB-131107-5
- bbs5: (decreased size) WT + MO2-bbs5 ZDB-PUB-140513-494
- bbs7: (decreased size) WT + MO1-bbs7 ZDB-PUB-131107-5
- bbs9: (decreased size) WT + MO2-bbs9 ZDB-PUB-120409-16; (decreased size) WT + MO3-bbs9 ZDB-PUB-131107-5; (decreased size) WT + MO1-bbs9 ZDB-PUB-120409-16
- bcas2: (decreased size) bcas2<hzu11/hzu11> (AB) ZDB-PUB-181130-2
- bch: (decreased size) bch<ti282b/ti282b> ZDB-PUB-970210-16; (decreased size) bch<ti282b/ti282b> ZDB-PUB-060503-2; (degenerate) bch<ti282b/ti282b> ZDB-PUB-970210-32; 1 more
- bcl11aa: (decreased size) AB + MO2-bcl11aa + MO4-tp53 ZDB-PUB-161007-22
- bcl11ab: (decreased size) AB + MO1-bcl11ab + MO4-tp53 ZDB-PUB-161007-22
- bcl11ba: (increased distance eye) WT + MO1-bcl11ba ZDB-PUB-161215-12
- bdnf: (decreased size) AB + MO1-bdnf ZDB-PUB-090217-4
- becn1: (decreased size) AB + MO2-becn1 ZDB-PUB-140321-6
- bhmt (betaine--homocysteine S-methyltransferase): (decreased size) AB + MO1-bhmt ZDB-PUB-111013-4
- bicdl1: (malformed) WT + MO1-bicdl1 + MO2-bicdl1 ZDB-PUB-100408-14
- bif1.1: (decreased size) AB + MO1-bif1.1 ZDB-PUB-190308-4
- bil: (decreased size) bil<m429> (AB) ZDB-PUB-060503-2; (decreased size) bil<m429/m429> (AB) ZDB-PUB-970210-31
- birc5a: (decreased size) WT + MO1-birc5a + MO2-birc5a ZDB-PUB-070523-24; (decreased size) y1Tg + MO3-birc5a ZDB-PUB-070523-24; (decreased size) WT + MO1-birc5a ZDB-PUB-070523-24; 1 more
- birc6-as2: (decreased size) WT + MO1-birc6-as2 + MO2-birc6-as2 ZDB-PUB-120109-1; (decreased size) WT + MO3-birc6-as2 ZDB-PUB-120109-1
- blc: (decreased size) blc<ts23/ts23> ZDB-PUB-970210-19; (decreased size) blc<ts23/ts23> ZDB-PUB-970210-16; (quality) blc<th204b/th204b> ZDB-PUB-060503-2; 6 more
- bloc1s1 (biogenesis of lysosomal organelles complex 1 subunit 1): (iridophore differentiation decreased occurrence) bloc1s1<ihb815/ihb815> ZDB-PUB-180118-13
- bloc1s2: (iridophore differentiation decreased occurrence) bloc1s2<ihb818/ihb818> ZDB-PUB-180118-13
- blockhead: (quality) blockhead<cm8> ZDB-PUB-060503-2; (edematous) blockhead<cm8> ZDB-PUB-040706-5
- blr: (decreased size) blr<tk12/tk12> ZDB-PUB-970210-16; (decreased size) blr<tu29c/tu29c> ZDB-PUB-970210-16; (decreased size) blr<tq262b/tq262b> ZDB-PUB-970210-16; 4 more
- bly: (decreased size) bly<a12> (AB) ZDB-PUB-060503-2
- bmp7b: (decreased distribution) bmp7b<zf3599/zf3599> ZDB-PUB-220405-18; (decreased amount) bmp7b<zf3599/zf3599> ZDB-PUB-220405-18; (increased amount) bmp7b<zf3599/zf3599> ZDB-PUB-220405-18
- bmpr1ba: (decreased diameter) AB + MO4-bmpr1ba ZDB-PUB-220118-7; (closure of optic fissure decreased process quality) AB + MO4-bmpr1ba ZDB-PUB-220118-7
- bmpr1bb: (decreased diameter) AB + MO5-bmpr1bb ZDB-PUB-220118-7; (closure of optic fissure decreased process quality) AB + MO5-bmpr1bb ZDB-PUB-220118-7
- boo: (quality) boo<cm3> ZDB-PUB-060503-2
- borcs8: (decreased size) AB/TL + CRISPR1-borcs8 + CRISPR2-borcs8 + CRISPR3-borcs8 ZDB-PUB-231222-5
- bot: (decreased size) bot<m663> (AB) ZDB-PUB-060503-2
- brd: (decreased size) brd<tm46y/tm46y> ZDB-PUB-970210-19; (decreased size) brd<ty103z/ty103z> ZDB-PUB-970210-19; (decreased size) brd<tc265z/tc265z> ZDB-PUB-970210-19; 6 more
- brf1b: (decreased distance eye) WT + MO3-brf1b ZDB-PUB-150107-3
- brk: (quality) brk<m452> (AB) ZDB-PUB-060503-2; (pigment cell decreased amount) brk<m452/m452> (AB) ZDB-PUB-970210-31
- bru: (decreased size) bru<m148/m148> (AB) ZDB-PUB-970210-22; (morphology) bru<tw212d/tw212d> ZDB-PUB-970210-34; (quality) bru<m148> (AB) ZDB-PUB-060503-2; 2 more
- bsg: (decreased size) AB + MO2-bsg ZDB-PUB-160614-3; (decreased size) AB + MO1-bsg ZDB-PUB-160614-3
- btk: (decreased size) WT + MO2-btk ZDB-PUB-090602-1; (decreased size) WT + MO1-btk ZDB-PUB-090602-1
- bub: (quality) bub<m450> (AB) ZDB-PUB-060503-2
- bum: (quality) bum<tg413> ZDB-PUB-060503-2; (quality) bum<tm127d> ZDB-PUB-060503-2; (decreased size) bum<tg413/tg413> ZDB-PUB-100202-20; 2 more
- bysl: (decreased size) bysl<hi3351Tg/hi3351Tg> ZDB-PUB-040708-1; (decreased size) bysl<hi3351Tg> ZDB-PUB-060503-2
- ca10a: (apoptotic) AB/TL + MO2-ca10a ZDB-PUB-150729-2; (decreased size) AB/TL + MO1-ca10a ZDB-PUB-150729-2; (decreased size) AB/TL + MO2-ca10a ZDB-PUB-150729-2
- ca10b: (decreased size) AB/TL + MO2-ca10b ZDB-PUB-150729-2
- ca14: (decreased size) AB + MO2-ca14 ZDB-PUB-200115-9
- cacna1fa: (quality) cacna1fa<s339> ZDB-PUB-060503-2; (quality) cacna1fa<s343> ZDB-PUB-060503-2; (quality) cacna1fa<s315> ZDB-PUB-060503-2; 2 more
- cacna2d4a: (decreased size) cacna2d4a<zh5/zh5> (TU) ZDB-PUB-191214-7
- cacna2d4b: (decreased size) cacna2d4b<zh6/zh6> (TU) ZDB-PUB-191214-7
- cactin (cactin): (spherical) WT + MO1-cactin ZDB-PUB-100330-40; (decreased size) WT + MO1-cactin ZDB-PUB-100330-40; (apoptotic) WT + MO1-cactin ZDB-PUB-100330-40
- cad: (decreased size) cad<sl23/sl23>; sl1Tg ZDB-PUB-140113-22; (decreased size) cad<hi2694Tg> ZDB-PUB-060503-2; (decreased size) cad<hi2694Tg/hi2694Tg> ZDB-PUB-040708-1; 3 more
- camk1db: (decreased size) WT + MO1-camk1db ZDB-PUB-111129-20
- camk2n2b: (decreased size) WT + MO1-camk2n2b + MO4-tp53 ZDB-PUB-101011-53; (malformed) WT + MO1-camk2n2b + MO4-tp53 ZDB-PUB-101011-53
- capn1a: (decreased size) AB/TU + MO1-capn1a ZDB-PUB-160507-4
- capzb: (decreased size) capzb<hi1858bTg/hi1858bTg> ZDB-PUB-040708-1; (decreased size) capzb<hi1858bTg> ZDB-PUB-060503-2
- cars1: (decreased size) cars1<sa964/sa964> (TL) ZDB-PUB-120207-1
- catip: (malformed) WT + MO2-catip ZDB-PUB-140402-20; (malformed) WT + MO1-catip ZDB-PUB-140402-20; (decreased size) WT + MO1-catip ZDB-PUB-140402-20
- cav1: (morphology) WT + MO2-cav1 ZDB-PUB-061227-25; (morphology) WT + MO1-cav1 ZDB-PUB-061227-25
- cay: (decreased size) cay<p252/p252> (AB/TU) ZDB-PUB-120404-16
- cc2d1a: (morphology) WT + TALEN1-cc2d1a ZDB-PUB-201120-142
- cc2d2a: (decreased amount) cc2d2a<w38/w38> ZDB-PUB-171228-3
- ccdc126: (decreased size) AB + MO1-ccdc126 ZDB-PUB-200115-9
- ccdc28b: (decreased size) WT + CRISPR1-ccdc28b + CRISPR2-ccdc28b ZDB-PUB-180223-15; (decreased size) WT + MO3-ccdc28b ZDB-PUB-121005-23; (decreased size) WT + MO3-ccdc28b ZDB-PUB-180223-15
- ccm2: (decreased size) ccm2<hi296aTg/hi296aTg> ZDB-PUB-040708-1
- ccn2a: (aplastic) WT + MO2-ccn2a ZDB-PUB-060906-26; (decreased size) AB + MO4-ccn2a ZDB-PUB-241018-11; (aplastic) WT + MO1-ccn2a ZDB-PUB-060906-26
- ccna2: (decreased size) ccna2<hi2696Tg/hi2696Tg> ZDB-PUB-040708-1; (decreased size) ccna2<hi3594aTg> ZDB-PUB-060503-2; (decreased size) ccna2<hi2696Tg> ZDB-PUB-060503-2; 2 more
- ccnd1: (decreased size) WT + MO1-ccnd1 ZDB-PUB-051116-2
- ccnk: (decreased size) WT + CRISPR1-ccnk ZDB-PUB-180821-2; (decreased size) WT + MO1-ccnk ZDB-PUB-180821-2; (decreased size) WT + MO2-ccnk ZDB-PUB-180821-2
- cco: (decreased size) cco<ty86b/ty86b> ZDB-PUB-970210-16; (decreased size) cco<ta87/ta87> ZDB-PUB-970210-32; (decreased size) cco<ty86b/ty86b> ZDB-PUB-060503-2; 3 more
- ccr7 (C-C motif chemokine receptor 7): (decreased size) sd2Tg; y1Tg + MO1-ccr7 ZDB-PUB-050818-2
- ccsapb: (decreased size) AB + MO1-ccsapb + MO4-tp53 ZDB-PUB-120412-14
- cct2: (decreased size) WT + MO2-cct2 ZDB-PUB-100119-20; (organ growth growth quality of occurrent) cct2<zf3018/zf3018> ZDB-PUB-180223-27; (decreased size) WT + MO1-cct2 ZDB-PUB-100119-20; 9 more
- cct3: (decreased size) cct3<hi383aTg/hi383aTg> ZDB-PUB-040708-1; (quality) cct3<jt5/jt5> ZDB-PUB-060503-2; (decreased size) WT + MO1-cct3 ZDB-PUB-100119-20
- cct4: (deformed) cct4<pc34/pc34> (TU) ZDB-PUB-230321-37; (morphology) cct4<pc34/pc34> (TU) ZDB-PUB-230321-37
- cct5: (apoptotic process increased occurrence) cct5<u762/u762> ZDB-PUB-190220-2; (decreased size) cct5<hi2972bTg> ZDB-PUB-060503-2; (decreased size) cct5<hi2972bTg/hi2972bTg> ZDB-PUB-040708-1
- cct7: (decreased size) cct7<hi2191Tg> ZDB-PUB-060503-2; (decreased size) cct7<hi800aTg/hi800aTg> ZDB-PUB-040708-1; (decreased size) cct7<hi800aTg> ZDB-PUB-060503-2; 1 more
- cd248b: (decreased size) AB + MO1-cd248b ZDB-PUB-190828-7
- cdc16: (decreased size) cdc16<s514> ZDB-PUB-060503-2; (decreased size) cdc16<s517/s517> (TL) ZDB-PUB-061227-18; (apoptotic) cdc16<s517/s517> (TL) ZDB-PUB-061227-18; 1 more
- cdc25b: (decreased size) WT + MO1-cdc25b ZDB-PUB-120928-30; (decreased size) WT + MO2-cdc25b ZDB-PUB-120928-30; (decreased size) cdc25b<cz319/cz319> ZDB-PUB-120928-30
- cdc26: (decreased size) cdc26<s109/s109> (TL) ZDB-PUB-061227-18; (decreased size) cdc26<s109> ZDB-PUB-060503-2
- cdc37: (decreased size) cdc37<hi2062Tg/hi2062Tg> ZDB-PUB-040708-1; (decreased size) cdc37<hi2062Tg> ZDB-PUB-060503-2
- cdc42: (decreased size) WT + MO1-cdc42 ZDB-PUB-150530-2; (decreased size) WT + MO1-cdc42 ZDB-PUB-130709-72
- cdh11: (decreased size) WT + MO1-cdh11 ZDB-PUB-120117-23; (decreased size) WT + MO2-cdh11 ZDB-PUB-120117-23; (decreased size) WT + MO2-cdh11 ZDB-PUB-090716-3; 1 more
- cdh2: (proliferative region mislocalised) cdh2<rw707/rw707> ZDB-PUB-100408-18; (proliferative region increased size) cdh2<rw707/rw707> ZDB-PUB-100408-18; (decreased size) cdh2<tm101/tm101> ZDB-PUB-970210-36; 5 more
- cdh23: (decreased size) cdh23<tj264/tj264> ZDB-PUB-060503-2; (decreased size) cdh23<tj264/tj264> ZDB-PUB-970210-34
- cdh4: (decreased size) WT + MO2-cdh4 ZDB-PUB-050603-2; (decreased size) WT + MO1-cdh4 ZDB-PUB-070212-33; (decreased size) AB + MO1-cdh4 ZDB-PUB-061031-21; 1 more
- cdh6: (decreased size) WT + MO3-cdh6 ZDB-PUB-110602-10; (decreased size) WT + MO3-cdh6 ZDB-PUB-080602-8; (decreased size) WT + MO2-cdh6 ZDB-PUB-070303-8; 2 more
- cdipt: (decreased size) cdipt<hi559Tg/hi559Tg> ZDB-PUB-110706-10; (decreased size) cdipt<nt9> ZDB-PUB-060503-2; (decreased size) cdipt<hi559Tg> ZDB-PUB-060503-2; 2 more
- cdk1: (decreased size) cdk1<hi3235Tg/hi3235Tg> ZDB-PUB-040708-1; (decreased amount) cdk1<tju1/tju1> (TU) ZDB-PUB-190110-6; (decreased size) cdk1<tju1/tju1> (TU) ZDB-PUB-210410-2; 2 more
- cdk10: (decreased size) WT + MO1-cdk10 + MO4-tp53 ZDB-PUB-130816-36
- cdk5: (decreased size) AB + MO1-cdk5 ZDB-PUB-080902-21
- cdk9 (cyclin dependent kinase 9): (decreased size) WIK + MO3-cdk9 ZDB-PUB-161008-8
- cdkl1: (malformed) AB + MO1-cdkl1 ZDB-PUB-110713-71; (decreased size) AB + MO1-cdkl1 ZDB-PUB-110713-71
- cdx1b: (decreased distance eye) WT + MO1-cdx1b ZDB-PUB-080226-5
- celf1: (decreased size) WT + MO3-celf1 ZDB-PUB-180323-1
- celsr3: (movement quality) celsr3<w65/w65> (AB) ZDB-PUB-110823-11
- cenph: (decreased size) WT + MO1-cenph + MO2-cenph + MO5-tp53 ZDB-PUB-100625-28; (decreased size) cenph<tsu055Gt/tsu055Gt> ZDB-PUB-100625-28
- cenpl: (decreased size) cenpl<hi3505Tg> ZDB-PUB-060503-2; (decreased size) cenpl<hi3505Tg/hi3505Tg> ZDB-PUB-040708-1
- cenpn: (decreased size) cenpn<hi3634Tg> ZDB-PUB-060503-2; (decreased size) cenpn<hi3634Tg/hi3634Tg> ZDB-PUB-040708-1
- cenpt: (decreased size) WT + MO3-cenpt ZDB-PUB-171212-11
- cenpw: (decreased size) WT + MO11-tp53 + MO2-cenpw ZDB-PUB-110816-18; (decreased size) WT + MO1-cenpw ZDB-PUB-110816-18; (decreased size) WT + MO2-cenpw ZDB-PUB-110816-18
- cep104: (decreased size) AB + MO1-cep104 + MO2-cep104 ZDB-PUB-190815-7; (decreased size) AB + CRISPR1-cep104 + CRISPR2-cep104 ZDB-PUB-190815-7; (decreased size) AB + MO2-cep104 ZDB-PUB-190815-7; 1 more
- cep120: (decreased size) WT + MO1-cep120 ZDB-PUB-141102-1
- cep290: (decreased size) WT + MO1-cep290 ZDB-PUB-060517-14; (increased amount) cep290<fb208/fb208> (AB/TU) ZDB-PUB-210623-4; (decreased size) WT + MO1-cep290 ZDB-PUB-110629-12; 5 more
- cep55l: (cell death increased process quality) cep55l<e48/e48> ZDB-PUB-150211-5; (decreased size) cep55l<e48/e48> ZDB-PUB-150211-5; (decreased size) cep55l<uy25/uy25> ZDB-PUB-190801-24; 1 more
- cerkl: (decreased amount) cerkl<hzu3/hzu3> ZDB-PUB-170412-3; (decreased size) WT + MO1-cerkl ZDB-PUB-130610-81; (increased amount) cerkl<hzu3/hzu3> ZDB-PUB-170412-3
- cert1a: (decreased size) WT + MO2-cert1a ZDB-PUB-080422-17; (decreased size) WT + MO1-cert1a ZDB-PUB-080422-17
- cetn4 (centrin 4): (decreased size) WT + MO3-cetn4 ZDB-PUB-111207-3; (decreased size) WT + MO4-cetn4 ZDB-PUB-111207-3
- cfl1: (decreased size) cfl1<hi3736aTg> ZDB-PUB-060503-2; (decreased size) AB + MO1-cfl1 ZDB-PUB-100929-28; (decreased size) cfl1<hi3736aTg/hi3736aTg> (AB) ZDB-PUB-100929-28
- cfs: (decreased size) cfs<mn18> ZDB-PUB-060503-2
- cfy: (decreased size) cfy<mi1> ZDB-PUB-060503-2
- chaf1b (chromatin assembly factor 1, subunit B): (degenerate) chaf1b<nt2/nt2> ZDB-PUB-140513-284; (decreased size) chaf1b<t24412/t24412> (TU) ZDB-PUB-071227-18; (quality) chaf1b<nt2> (AB) ZDB-PUB-060503-2; 1 more
- chd5 (chromodomain helicase DNA binding protein 5): (decreased size) WT + MO2-chd5 ZDB-PUB-150621-4
- chd7: (decreased size) chd7<hsi3/hsi3> ZDB-PUB-170311-8; (decreased size) AB + MO1-chd7 ZDB-PUB-120301-9; (decreased size) chd7<sa19732/sa19732> ZDB-PUB-221108-16; 10 more
- chd8: (increased distance eye) WT + MO2-chd8 ZDB-PUB-140708-2; (increased distance eye) WT + MO1-chd8 ZDB-PUB-140708-2; (increased distance eye) WT + MO3-chd8 ZDB-PUB-140708-2; 2 more
- chm: (increased pigmentation) chm<ru848/ru848> ZDB-PUB-160623-6; (decreased size) chm<ru848/ru848> ZDB-PUB-160623-6; (iridophore decreased amount) chm<ru848/ru848> ZDB-PUB-160623-6; 20 more
- chmp6b: (decreased size) chmp6b<hi3017Tg/hi3017Tg> ZDB-PUB-040708-1; (decreased size) chmp6b<hi3017Tg> ZDB-PUB-060503-2
- chn: (decreased size) chn<b146> (AB) ZDB-PUB-961014-987
- chrd (chordin): (decreased size) chrd<tm84/tm84> ZDB-PUB-970210-8; (decreased size) chrd<tm84/tm84> ZDB-PUB-060503-2; (decreased size) chrd<tt250/tt250> ZDB-PUB-060503-2; 1 more
- chrdl2: (decreased size) WT + MO1-chrdl2 ZDB-PUB-100317-27; (decreased size) WT + MO2-chrdl2 + MO4-tp53 ZDB-PUB-100317-27; (decreased size) WT + MO2-chrdl2 ZDB-PUB-100317-27
- chsy1: (morphology) WT + MO1-chsy1 + MO3-chsy1 ZDB-PUB-101209-19; (fused with eye) WT + MO2-chsy1 + MO4-tp53 ZDB-PUB-101209-20; (fused with eye) WT + MO1-chsy1 ZDB-PUB-101209-20
- chy: (decreased size) chy<t23198> (TU) ZDB-PUB-060503-2; (decreased size) chy<t21118> (TU) ZDB-PUB-060503-2
- cib2: (decreased size) WT + MO1-cib2 ZDB-PUB-121010-37; (decreased size) WT + MO2-cib2 ZDB-PUB-121010-37
- clcc1 (chloride channel CLIC like 1): (decreased size) WT + MO1-clcc1 ZDB-PUB-180830-9
- cldn3c: (increased amount) WT + MO2-cldn3c ZDB-PUB-200901-9; (decreased amount) WT + MO2-cldn3c ZDB-PUB-200901-9; (decreased size) WT + MO3-cldn3c ZDB-PUB-200901-9; 3 more
- cle: (decreased size) cle<m474> (AB) ZDB-PUB-060503-2; (decreased size) cle<m474/m474> (AB) ZDB-PUB-970210-22
- clint1a: (decreased size) clint1a<hi1520Tg/hi1520Tg> ZDB-PUB-040708-1; (decreased size) clint1a<hi2558Tg> ZDB-PUB-060503-2; (decreased size) clint1a<hi1520Tg> ZDB-PUB-060503-2; 1 more
- cln3 (CLN3 lysosomal/endosomal transmembrane protein, battenin): (mitochondrion morphology) TL + MO1-cln3 ZDB-PUB-160622-4
- cln5: (decreased size) WT + MO1-cln5 ZDB-PUB-220611-4
- clp1: (decreased size) clp1<amc1/amc1> ZDB-PUB-140513-86
- clpb: (decreased size) WT + MO2-clpb ZDB-PUB-150205-8
- clvs2: (edematous) WT + MO1-clvs2 ZDB-PUB-211211-4; (edematous) WT + MO2-clvs2 ZDB-PUB-211211-4
- cnbpa: (decreased size) WT + MO2-cnbpa ZDB-PUB-111027-14; (decreased size) WT + MO2-cnbpa ZDB-PUB-140826-5; (decreased amount) WT + MO2-cnbpa ZDB-PUB-130610-67; 1 more
- cnc: (decreased size) cnc<cm10> ZDB-PUB-060503-2
- cnot1: (decreased size) cnot1<hi4201bTg/hi4201bTg> ZDB-PUB-040708-1; (decreased size) cnot1<hi4201bTg> ZDB-PUB-060503-2; (decreased size) cnot1<hi4201bTg/hi4201bTg> ZDB-PUB-080826-21
- cnot8: (edematous) cnot8<m1061/m1061> ZDB-PUB-141206-5
- cntrob: (decreased size) WT + MO1-cntrob ZDB-PUB-180223-1
- coa6: (decreased size) WT + MO1-coa6 ZDB-PUB-180725-5
- coasy (Coenzyme A synthase): (decreased distribution) mw29Tg + MO1-coasy ZDB-PUB-161129-5
- cob: (decreased size) cob<m185> (AB) ZDB-PUB-060503-2
- cobl: (decreased size) AB + MO3-cobl ZDB-PUB-121206-35; (decreased size) AB + MO4-cobl ZDB-PUB-121206-35
- cobll1a: (decreased distribution) cobll1a<hn17/hn17> (TU) ZDB-PUB-240503-14; (decreased size) cobll1a<hn17/hn17> (TU) ZDB-PUB-240503-14
- cog4: (decreased size) cog4<b1311/+>; cog4<b1312/+> ZDB-PUB-190515-5
- col11a2: (mislocalised) WT + MO1-col11a2 ZDB-PUB-090731-13
- col15a1b: (decreased size) TL + MO1-col15a1b ZDB-PUB-100621-18
- col6a2: (decreased size) WT + MO1-col6a2 ZDB-PUB-150913-3
- col6a4a: (decreased size) WT + MO1-col6a4a ZDB-PUB-150913-3
- col6a4b: (decreased size) WT + MO1-col6a4b ZDB-PUB-150913-3
- coo: (decreased size) coo<tm130f/tm130f> ZDB-PUB-970210-32; (decreased size) coo<tm130f/tm130f> ZDB-PUB-970210-16; (decreased size) coo<tw33/tw33> ZDB-PUB-970210-16; 3 more
- cops6: (decreased size) AB + MO1-cops6 ZDB-PUB-100105-30
- copz1: (decreased size) copz1<hi528Tg/hi528Tg> ZDB-PUB-040708-1; (decreased pigmentation) copz1<hi528Tg/hi528Tg> ZDB-PUB-040708-1; (quality) copz1<hi528Tg> ZDB-PUB-060503-2; 1 more

Identifier: ZFA:0000107
Synonyms: eyes
Parent terms: is a anatomical entity; is a cavitated compound organ; part of head; part of visual system
Child terms with annotated genes: pupil (20); corneal primordium (1); optic furrow (12); sclera (3); anterior segment eye (592); posterior segment eye (808)
